GO term: cAMP-dependent protein kinase regulator activity
Species: Xenopus laevis
Database: Gene Ontology annotations
Description: Modulation of the activity of the enzyme cAMP-dependent protein kinase.
Identifier: GO:0008603
Synonyms: 3',5' cAMP-dependent protein kinase regulator activity; 3',5'-cAMP-dependent protein kinase regulator activity; adenosine 3',5'-cyclophosphate-dependent protein kinase regulator activity; cyclic AMP-dependent protein kinase regulator activity
Parent terms: is a protein kinase regulator activity
Child terms with annotated genes: cAMP-dependent protein kinase inhibitor activity (4)
Aspect: molecular function
Evidence codes: IEA electronic annotation

Genes annotated directly: enables, IEA (8):
prkar1a.L, prkar1a.S, prkar1b.L, prkar1b.S, prkar2a.L, prkar2a.S, prkar2b.L, prkar2b.S

Further genes annotated to more specific terms (4):
pkia.S pkib.L pkig.L pkig.S
